U11/U12 snRNP
Macaca mulatta, Gene Ontology annotations

A ribonucleoprotein complex that is formed by the association of the U11 and U12 small nuclear ribonucleoproteins.

Identifier: GO:0034693
Synonyms: snRNP U11/U12
Parent terms: is a spliceosomal snRNP complex
Aspect: cellular component
Evidence codes: IEA electronic annotation

Genes annotated directly: part of, IEA (14):
- RNPC3 (RNA binding region (RNP1, RRM) containing 3)
- SF3B1 (splicing factor 3b subunit 1)
- SF3B2 (splicing factor 3b subunit 2)
- SF3B3 (splicing factor 3b subunit 3)
- SF3B4 (splicing factor 3b subunit 4)
- SF3B6 (splicing factor 3b subunit 6)
- SNRNP35 (small nuclear ribonucleoprotein U11/U12 subunit 35)
- SNRNP48 (small nuclear ribonucleoprotein U11/U12 subunit 48)
- SNRPB (small nuclear ribonucleoprotein polypeptides B and B1)
- SNRPD1 (small nuclear ribonucleoprotein D1 polypeptide)
- SNRPD2 (small nuclear ribonucleoprotein D2 polypeptide)
- SNRPG (small nuclear ribonucleoprotein polypeptide G)
- ZCRB1 (zinc finger CCHC-type and RNA binding motif containing 1)
- ZRSR2 (zinc finger CCCH-type, RNA binding motif and serine/arginine rich 2)
